intrinsic asthma
Saccharomyces cerevisiae S288C, Alliance of Genome Resources disease annotations

A chronic asthma that is triggered by factors not attributable to allergies.

Identifier: DOID:9360
Synonyms: non-atopic asthma
Parent terms: is a chronic asthma
Child terms with annotated genes: aspirin-induced respiratory disease (4)
Evidence codes: IEA electronic annotation

Associated genes (1):
- CTS2 (putative chitinase): marker via orthology, IEA based on CHIT1 (Hsa)

Further genes annotated to more specific terms (4):
SSA1, SSA2, SSA3, SSA4
